Organism: Aspergillus nidulans FGSC A4
Source: Gene Ontology annotations
Aspect: molecular function
Evidence codes: IBA biological aspect of ancestor; IEA electronic annotation

Genes annotated directly (2):
- ANIA_04764 (putative histone-lysine N-methyltransferase (Ash1)): enables, IBA
- set2 (SET and WW domain protein): enables, IBA; IEA

GO term: histone H3K36 methyltransferase activity
Catalysis of the reaction: S-adenosyl-L-methionine + histone H3 L-lysine (position 36) = S-adenosyl-L-homocysteine + histone H3 N6-methyl-L-lysine (position 36). This reaction is the addition of a methyl group to the lysine residue at position 36 of the histone H3 protein.
Identifier: GO:0046975
Synonyms: histone H3K36 methylase activity; histone lysine N-methyltransferase activity (H3-K36 specific); histone methylase activity (H3-K36 specific); histone methyltransferase activity (H3-K36 specific); histone-H3K36 methyltransferase activity
Parent terms: is a protein-lysine N-methyltransferase activity; is a histone H3 methyltransferase activity
Child terms with annotated genes: histone H3K36 trimethyltransferase activity (1)
